Compound: PD229770
Species: Homo sapiens
Database: Probes & Drugs

Targets (4):
- CYP2D6 (cytochrome P450 family 2 subfamily D member 6 (gene/pseudogene)): biochemical pActivity 6.3
- CYP2C19 (cytochrome P450 family 2 subfamily C member 19): biochemical pActivity 4.95
- PKM (pyruvate kinase M1/2): biochemical pActivity 6.8
- CYP3A4 (cytochrome P450 family 3 subfamily A member 4): biochemical pActivity 4.65
